GO term: CURI complex
Species: Homo sapiens
Database: Gene Ontology annotations
Description: A protein complex that is involved in the transcription of ribosomal genes. In Saccharomyces this complex consists of Ckb2p, Utp22p, Rrp7p and Ifh1p.
Identifier: GO:0032545
Parent terms: is a nuclear protein-containing complex
Aspect: cellular component
Evidence codes: IBA biological aspect of ancestor

Genes annotated directly (3):
- RRP7A (ribosomal RNA processing 7 homolog A): part of, IBA
- RRP7BP (ribosomal RNA processing 7 homolog B, pseudogene): part of, IBA
- NOL6 (nucleolar protein 6): part of, IBA
